NPC1
Homo sapiens, miEAA, miRTarBase mature

microRNAs (3):
hsa-miR-33a-5p, hsa-miR-335-5p, hsa-let-7a-5p
